Organism: Rattus norvegicus
Source: miEAA, miRBase Seed family mature

microRNAs (1):
rno-miR-3593-5p

microRNA set: GGCCUCC
